Gene list: Red Blood Cell (Erythrocyte) Bone Marrow Mouse
Species: Mus musculus
Database: Enrichr library CellMarker 2024
Set type: marker genes of a cell type
Resource: http://bio-bigdata.hrbmu.edu.cn/CellMarker/

Genes (9):
Gfi1b, Klf1, Gata2, Zfpm1, Phf10, NR1I4, Rhd, Nr1i3, Gata1
